# EN (part 2 of 2)

Organism: Homo sapiens
Source: Harmonizome dataset COSMIC Cell Line Gene Mutation Profiles
Set type: cell line
Association: gene-cell line associations by mutation of gene in cell line
Measurement: gene mutation by data aggregation

Genes, continued:
MS4A4E, MSANTD3, MSH3, MSH4, MSH5, MSH6, MSI1, MSL3, MSLN, MSX1, MTA3, MTAP, MTBP, MTCH1, MTERF3, MTF1, MTG2, MTHFD2L, MTIF2, MTM1, MTMR1, MTMR2, MTMR8, MTNR1B, MTO1,
MTOR, MTPAP, MTR, MTREX, MTSS2, MTUS1, MTUS2, MUC1, MUC12, MUC16, MUC17, MUC19, MUC2, MUC3A, MUC3B, MUC4, MUC5AC, MUC5B, MUC6, MUL1, MVB12B, MVP, MX1, MXD1, MXRA5,
MYBL2, MYBPC1, MYBPC3, MYCBP2, MYCBPAP, MYEOV, MYH1, MYH10, MYH11, MYH13, MYH14, MYH15, MYH2, MYH3, MYH4, MYH6, MYH7, MYH8, MYO10, MYO15A, MYO15B, MYO16, MYO18A, MYO18B, MYO19,
MYO1A, MYO1C, MYO1D, MYO1E, MYO1F, MYO3A, MYO3B, MYO5C, MYO6, MYO7B, MYO9B, MYOF, MYOM1, MYOM2, MYOM3, MYPN, MYPOP, MYRIP, MYT1, N4BP2, N4BP2L2, NAA11, NAA15, NAA16, NAA30,
NAA35, NAALAD2, NAALADL2, NAB2, NACC1, NAGPA, NANOG, NANOGP1, NANS, NAP1L3, NAP1L4, NAPG, NAPSA, NARF, NARS1, NASP, NAT1, NAT10, NAV1, NAV2, NAV3, NAXE, NBAS, NBEA, NBEAL1,
NBN, NBPF10, NBPF12, NBPF20, NBPF9, NCAM2, NCAPD2, NCAPG, NCAPG2, NCAPH, NCBP1, NCCRP1, NCK2, NCKAP1L, NCKAP5, NCKAP5L, NCOA1, NCOA2, NCOA3, NCOA6, NCOA7, NCOR1, NCOR2, NCR3LG1, NCSTN,
NDFIP1, NDRG2, NDST3, NDST4, NDUFA10, NDUFA12, NDUFA9, NDUFAF4, NDUFB11, NDUFS1, NDUFV1, NEB, NEBL, NECAB1, NECAP1, NECTIN4, NEDD1, NEDD4, NEDD4L, NEFH, NEGR1, NEK1, NEK11, NEK6, NEK7,
NEK9, NELFE, NELL1, NELL2, NEMF, NEMP1, NES, NET1, NETO2, NEU1, NEURL4, NEXMIF, NF1, NFASC, NFAT5, NFATC2, NFATC3, NFATC4, NFE2L1, NFIX, NFKBIL1, NFKBIZ, NFRKB, NFS1, NHLH2,
NHS, NHSL1, NHSL3, NIBAN1, NIBAN2, NICN1, NID1, NIN, NIPA1, NIPAL1, NIPAL2, NIPBL, NIT1, NKIRAS2, NKX2-2, NKX3-1, NKX6-1, NKX6-3, NLE1, NLK, NLRC5, NLRP1, NLRP10, NLRP13, NLRP8,
NLRP9, NLRX1, NMBR, NMI, NMNAT2, NMRAL1, NNMT, NNT, NOAZFP, NOC2L, NOC4L, NOD2, NOL11, NOL7, NOL8, NOL9, NOMO1, NOP14, NOP53, NOS2, NOS3, NOSTRIN, NOTCH1, NOTCH3, NOX4,
NOX5, NOXO1, NOXRED1, NPAT, NPHP3, NPHS2, NPIPB15, NPLOC4, NPM3, NPR1, NPTX1, NPY5R, NR1H2, NR1H3, NR2C2, NR2F2, NR3C1, NR5A2, NRAP, NRBP1, NRCAM, NRF1, NRG1, NRIP1, NRM,
NRP2, NRROS, NRXN1, NRXN2, NSD2, NSD3, NSDHL, NSF, NSG1, NSMAF, NSMCE2, NSUN2, NSUN7, NTF3, NTRK1, NTSR1, NUAK2, NUBPL, NUCB2, NUCLEOLIN, NUDCD1, NUDT12, NUDT16L1, NUP133, NUP160,
NUP188, NUP205, NUP210, NUP210L, NUP214, NUP58, NUP85, NUP88, NUP93, NUTM2A, NUTM2D, NUTM2F, NVL, NWD1, NWD2, NXNL2, NXPE2, NXPH1, NXPH3, NXPH4, NYAP2, NYNRIN, OAF, OAS2, OAS3,
OBSCN, OCIAD1, OCRL, OCSTAMP, ODAD1, ODAD2, ODAD3, OFD1, OGDHL, OGFRL1, OGT, OLFML2B, OMD, OPA1, OPHN1, OPN1SW, OPN3, OPRD1, OR10A4, OR10A7, OR10G4, OR10H4, OR10J5, OR10K1, OR10K2,
OR10R2, OR11H1, OR11H12, OR13A1, OR13C2, OR13C5, OR13D1, OR13J1, OR14A2, OR14C36, OR1A1, OR1A2, OR1D5, OR1G1, OR1L3, OR1L4, OR1L6, OR1N1, OR1S1, OR2A5, OR2AJ1, OR2AK2, OR2B2, OR2D3, OR2G3,
OR2G6, OR2H1, OR2L13, OR2L1P, OR2M4, OR2T27, OR2T3, OR2T33, OR2T4, OR2T6, OR2T8, OR2Z1, OR4A5, OR4C16, OR4F6, OR4K14, OR4K15, OR4K2, OR4M2, OR4S1, OR4X2, OR51B4, OR51D1, OR51E1, OR51E2,
OR51F2, OR51I2, OR51M1, OR51T1, OR52I2, OR52N1, OR52N2, OR52N4, OR52R1, OR5AC2, OR5AR1, OR5B12, OR5D14, OR5F1, OR5H1, OR5J2, OR5V1, OR6A2, OR6B1, OR6C68, OR6C74, OR6C75, OR6K2, OR6N2, OR6V1,
OR7D4, OR7E5P, OR8A1, OR8B4, OR8I2, OR9G1, ORAI1, ORC2, ORC4, OSBP, OSBP2, OSBPL8, OSGIN1, OSR1, OTOF, OTOG, OTOL1, OTOP1, OTOP2, OTOS, OTUD1, OTUD3, OTUD4, OTUD4P1, OTUD6B,
OTUD7A, OTUD7B, OTULIN, OTULINL, OVCH2, OVGP1, OXER1, OXSR1, P2RX2, P2RY10, P2RY13, P2RY2, P3H4, P4HA1, P4HB, P4HTM, PABIR3, PABPC4, PACRG, PACRGL, PADI2, PADI4, PAFAH1B1, PAFAH2, PAGE2B,
PAK1, PAK1IP1, PAK4, PALB2, PALD1, PALLD, PALM2AKAP2, PALS1, PAM, PAN2, PAN3, PAPOLA, PAPPA, PAPPA2, PAPSS2, PAQR3, PAQR5, PAQR6, PARD3, PARD3B, PARD6B, PARD6G, PARG, PARP1, PARP14,
PARP4, PARP6, PARP8, PASD1, PASK, PATJ, PATZ1, PAX1, PAX3, PAX8, PAX9, PBRM1, PBXIP1, PCCB, PCDH1, PCDH10, PCDH11X, PCDH12, PCDH15, PCDH17, PCDH7, PCDH9, PCDHA11, PCDHA5, PCDHAC2,
PCDHB1, PCDHB10, PCDHB11, PCDHB12, PCDHB15, PCDHB2, PCDHB3, PCDHB4, PCDHB8, PCDHG@, PCDHGA10, PCDHGA2, PCDHGA4, PCDHGA5, PCDHGA6, PCDHGA8, PCDHGB2, PCDHGB3, PCDHGB7, PCDHGC3, PCDHGC5, PCF11, PCGF5, PCGF6, PCID2,
PCLO, PCM1, PCNT, PCNX1, PCNX2, PCNX3, PCSK1, PCSK5, PCSK7, PCSK9, PCYOX1L, PCYT1B, PDCD11, PDCD1LG2, PDCD2, PDCD6, PDCD6IP, PDCD7, PDCL2, PDE10A, PDE11A, PDE12, PDE2A, PDE4D, PDE4DIP,
PDE5A, PDE6A, PDE6B, PDE6C, PDE8B, PDE9A, PDGFC, PDIA3, PDIA6, PDIK1L, PDK4, PDPR, PDS5B, PDSS1, PDZD2, PDZD7, PDZRN4, PEA15, PEAK1, PEAR1, PEBP1, PEBP4, PECR, PEG3, PELI1,
PELP1, PER2, PER3, PES1, PEX14, PEX16, PEX2, PEX5, PFAS, PFKP, PGAP2, PGBD2, PGBD3, PGK2, PGLYRP2, PGLYRP3, PGLYRP4, PGM2, PGM2L1, PGPEP1L, PGRMC1, PHACTR1, PHACTR2, PHACTR4, PHF14,
PHF2, PHF20, PHF20L1, PHF21A, PHF3, PHF8, PHIP, PHKB, PHLDA2, PHLDB1, PHLDB2, PHOSPHO2, PHOX2B, PHPT1, PI15, PI4K2A, PI4KA, PI4KB, PIAS1, PIAS2, PICALM, PIEZO1, PIEZO2, PIF1, PIGC,
PIGG, PIGQ, PIGR, PIGT, PIGV, PIK3C2A, PIK3C2B, PIK3CA, PIK3CB, PIK3IP1, PIK3R1, PIKFYVE, PIN4, PINK1, PIP4P2, PIP5K1B, PIP5K1C, PIPOX, PITPNA, PITPNC1, PITPNM1, PITPNM2, PITX1, PJVK, PKD1,
PKD1L2, PKD1L3, PKD2, PKD2L2, PKDREJ, PKHD1, PKHD1L1, PKLR, PKM, PKN1, PKN2, PKN3, PKNOX1, PLA2G2C, PLA2G4A, PLA2G4C, PLA2G4F, PLA2G6, PLA2R1, PLAA, PLAAT1, PLAAT5, PLB1, PLCB1, PLCB3,
PLCD1, PLCD3, PLCD4, PLCE1, PLCZ1, PLD1, PLD5, PLEC, PLEKHA1, PLEKHA7, PLEKHB2, PLEKHD1, PLEKHF2, PLEKHG1, PLEKHG5, PLEKHG6, PLEKHH1, PLEKHJ1, PLEKHM1, PLEKHM2, PLEKHM3, PLEKHN1, PLEKHO1, PLEKHO2, PLG,
PLK3, PLK4, PLOD3, PLP1, PLPPR4, PLS3, PLSCR5, PLXNA1, PLXNA2, PLXNA3, PLXNA4, PLXNB2, PLXNC1, PLXND1, PMF1, PML, PMP22, PMPCB, PMS2, PMVK, PNCK, PNISR, PNKP, PNLIP, PNMA1,
PNN, PNPLA5, PNPLA6, PNPLA7, PNPLA8, POC5, PODN, PODXL, POF1B, POGZ, POLA1, POLD1, POLD3, POLE, POLE2, POLG2, POLH, POLK, POLQ, POLR1B, POLR1G, POLR2A, POLR2B, POLR2C, POLR3A,
POLR3B, POLR3C, POLR3E, POLR3G, POLRMT, POM121, POM121C, POM121L3P, POM121L4P, POMGNT1, POMT1, PON2, POPDC2, POSTN, POT1, POTEE, POTEJ, POU1F1, POU2F1, POU2F2, POU3F3, POU3F4, POU5F1, PPARA, PPARG,
PPARGC1A, PPARGC1B, PPEF2, PPFIA1, PPFIA2, PPFIA4, PPFIBP1, PPFIBP2, PPID, PPIH, PPIL4, PPIP5K2, PPL, PPM1G, PPM1H, PPM1L, PPP1CB, PPP1R10, PPP1R12B, PPP1R13B, PPP1R13L, PPP1R15B, PPP1R16B, PPP1R26, PPP1R37,
PPP1R3A, PPP1R3B, PPP1R42, PPP2R2A, PPP2R2C, PPP2R5A, PPP2R5C, PPP2R5E, PPP3CA, PPP3R2, PPP4R1, PPP4R1L, PPP4R2, PPP4R3B, PPP6C, PPP6R2, PPRC1, PPT2, PRAG1, PRAME, PRAMEF22, PRAP1, PRB1, PRB2, PRCP,
PRDM12, PRDM15, PRDM2, PRDM9, PRDX2, PRDX4, PRDX6, PRELID1, PRELP, PREX1, PREX2, PRG3, PRG4, PRICKLE1, PRIM2, PRIMPOL, PRKAA2, PRKACA, PRKACB, PRKAG1, PRKAR1A, PRKCA, PRKCB, PRKCG, PRKCH,
PRKCI, PRKCZ, PRKD1, PRKD2, PRKDC, PRL, PRLHR, PRMT6, PRMT7, PRMT8, PRMT9, PROCA1, PRODH, PROM1, PRORP, PRPF18, PRPF38A, PRPF39, PRPF40A, PRPF8, PRPS2, PRPSAP2, PRR12, PRR14L, PRR3,
PRRC1, PRRC2A, PRRC2B, PRRC2C, PRRG3, PRRT3, PRSS21, PRSS23, PRSS37, PRSS48, PRTG, PRUNE2, PRX, PSAT1, PSD4, PSEN2, PSENEN, PSG2, PSG9, PSKH1, PSKH2, PSMA1, PSMA4, PSMA6, PSMA8,
PSMB11, PSMB3, PSMC3IP, PSMC4, PSMD12, PSMD14, PSMD3, PSMD7, PSMD8, PSME4, PSPC1, PSRC1, PSTPIP1, PSTPIP2, PTAFR, PTBP1, PTBP2, PTBP3, PTCH1, PTCHD1, PTCHD3, PTEN, PTGDR, PTGER3, PTGER4,
PTGES2, PTGFR, PTGS2, PTK2, PTK2B, PTPDC1, PTPN1, PTPN13, PTPN21, PTPN3, PTPN4, PTPN5, PTPN6, PTPN7, PTPN9, PTPRB, PTPRC, PTPRD, PTPRF, PTPRG, PTPRJ, PTPRK, PTPRM, PTPRN, PTPRN2,
PTPRO, PTPRQ, PTX4, PUM2, PUM3, PUS7L, PVALB, PVR, PWP2, PWWP2B, PXDN, PXDNL, PXN, PYCR3, PYGL, PYGO2, PZP, QSER1, QTGAL, QTMAN, QTRT1, R3HDM2, R3HDML, RAB10, RAB11FIP1,
RAB11FIP2, RAB11FIP4, RAB22A, RAB2A, RAB33A, RAB39B, RAB3GAP2, RAB3IL1, RAB40A, RAB40AL, RAB40C, RAB4A, RAB5A, RABGAP1L, RABGGTA, RABGGTB, RABL2B, RABL3, RAD17, RAD21, RAD23A, RAD50, RAD51, RAD51C, RAD52,
RAD54B, RAD54L, RAD9B, RAF1, RAG1, RAG2, RAI1, RALBP1, RALGAPA1, RALGAPB, RALGPS2, RANBP1, RANBP2, RANBP3, RANBP6, RANBP9, RAP1GAP2, RAP1GDS1, RAPGEF1, RAPGEF3, RAPGEF6, RAPH1, RARA, RARRES1, RARS1,
RASA1, RASA3, RASAL1, RASD2, RASEF, RASGRF1, RASGRP2, RASIP1, RASSF2, RAVER2, RB1CC1, RBBP6, RBBP7, RBBP8, RBCK1, RBFOX1, RBKS, RBM12, RBM12B, RBM15, RBM19, RBM20, RBM22, RBM26, RBM28,
RBM34, RBM38, RBM39, RBM43, RBM44, RBM45, RBM5, RBM7, RBMX2, RBMXL3, RBP1, RBP2, RBPJL, RBSN, RC3H1, RCBTB2, RCHY1, RDH11, RDH13, RECK, RECQL4, RECQL5, REEP3, RELB, RELN,
RELT, RERE, REST, RET, RETREG1, RETREG2, REV1, REV3L, REXO1, RFC1, RFC4, RFC5, RFLNB, RFPL4A, RFPL4B, RFWD3, RFX4, RFX6, RFX7, RFX8, RFXANK, RGL1, RGL4, RGMB, RGN,
RGPD4, RGPD8, RGS12, RGS20, RGS5, RGS9, RGS9BP, RHBDF2, RHBG, RHCE, RHCG, RHOB, RHOBTB2, RHOT2, RHPN1, RIC1, RIC3, RIC8B, RIDA, RIF1, RIGI, RILPL1, RIMBP3, RIMKLB, RIMS1,
RIMS2, RIMS4, RIN1, RING1, RIOK2, RIPK4, RIPOR1, RIPOR3, RIPPLY3, RLN2, RMDN2, RNASE1, RNASEH2A, RND2, RNF10, RNF103, RNF111, RNF115, RNF128, RNF14, RNF144A, RNF17, RNF19A, RNF19B, RNF2,
RNF213, RNF31, RNF43, RNF5, RNGTT, ROBO1, ROBO3, ROCK1, ROM1, ROS1, RP1, RP1L1, RPA4, RPAIN, RPAP1, RPAP3, RPF2, RPGR, RPGRIP1L, RPH3AL, RPL22, RPL23A, RPL27, RPL9, RPN2,
RPP38, RPRD1A, RPRD2, RPS13, RPS24, RPS27L, RPS6KA1, RPS6KA4, RPS6KB1, RPS6KL1, RPTOR, RRBP1, RREB1, RRP1, RRP12, RRP15, RS1, RSBN1, RSF1, RSKR, RSPH3, RSPH6A, RSPO4, RSU1, RTCA,
RTF1, RTKN2, RTL4, RTL5, RTL9, RTN2, RTN3, RTN4IP1, RTP4, RTTN, RUBCN, RUBCNL, RUFY2, RUNX1T1, RUNX2, RWDD2B, RXFP2, RXFP3, RYR1, RYR2, RYR3, S1PR1, SAAL1, SACK1A, SACK1B,
SACK1D, SACK1G, SACK1H, SACS, SAFB, SAFB2, SAG, SAGE1, SAMD11, SAMD15, SAMD3, SAMD9, SAMD9L, SAMSN1, SANBR, SAP130, SARS2, SASH1, SATB1, SATL1, SAXO6, SBF1, SBF2, SBNO1, SCAF1,
SCAF4, SCAF8, SCAND3, SCAPER, SCARA5, SCFD1, SCFD2, SCGB1D4, SCGN, SCLT1, SCLY, SCMH1, SCN10A, SCN11A, SCN1A, SCN2A, SCN3A, SCN4A, SCN7A, SCN9A, SCNM1, SCNN1B, SCO1, SCO2, SCTR,
SCUBE1, SCYL2, SCYL3, SDAD1, SDC3, SDCCAG8, SDF2, SDF4, SDHA, SDHAF2, SDK1, SDK2, SDR42E1, SDSL, SEC14L1, SEC16A, SEC16B, SEC23B, SEC24B, SEC24C, SEC24D, SEC31B, SECISBP2, SEL1L3, SELE,
SELENOI, SELENON, SEMA3A, SEMA3D, SEMA3E, SEMA3F, SEMA3G, SEMA4C, SEMA4D, SEMA6B, SEMA6C, SEMA6D, SEMA7A, SEMG2, SENP1, SENP2, SENP7, SEPTIN8, SEPTIN9, SERGEF, SERHL, SERHL2, SERINC4, SERPINA10, SERPINA11,
SERPINA4, SERPINB10, SERPINB2, SERPINB5, SERPINB7, SERPINB8, SERPINF2, SESN2, SESTD1, SETBP1, SETD1A, SETD1B, SETD2, SETD3, SETD6, SETDB1, SEZ6, SEZ6L2, SF1, SF3A3, SF3B1, SF3B2, SF3B3, SF3B6, SFI1,
SFMBT2, SFTPB, SFXN1, SFXN5, SGCZ, SGK2, SGO2, SGPL1, SGPP2, SGSH, SGSM1, SGSM3, SH2B1, SH2B2, SH2D4A, SH3BP2, SH3BP5L, SH3GL1, SH3PXD2A, SH3PXD2B, SH3RF2, SH3TC2, SHANK1, SHANK3, SHB,
SHC1, SHC2, SHC4, SHF, SHH, SHISA6, SHPRH, SHROOM3, SHROOM4, SIAE, SIDT1, SIDT2, SIGLEC1, SIGLEC10, SIGLEC11, SIGLEC12, SIGLEC8, SIGLEC9, SIK1, SIK3, SIL1, SIMC1, SIN3A, SIN3B, SIPA1L1,
SIPA1L2, SIPA1L3, SIRAL1, SIRPB1, SIRT3, SIRT6, SIX1, SIX6, SKA1, SKAP2, SKOR1, SKOR2, SKP1, SLC10A6, SLC11A1, SLC11A2, SLC12A2, SLC12A3, SLC12A4, SLC12A5, SLC12A6, SLC12A7, SLC12A9, SLC13A1, SLC13A3,
SLC13A4, SLC13A5, SLC14A1, SLC15A1, SLC15A5, SLC16A1, SLC16A10, SLC16A2, SLC16A6, SLC17A7, SLC17A8, SLC19A1, SLC19A2, SLC19A3, SLC1A3, SLC22A13, SLC22A23, SLC22A24, SLC22A25, SLC22A3, SLC22A9, SLC25A12, SLC25A13, SLC25A14, SLC25A16,
SLC25A23, SLC25A24, SLC25A25, SLC25A30, SLC25A34, SLC25A37, SLC25A44, SLC25A47, SLC25A5, SLC26A5, SLC26A7, SLC26A8, SLC27A2, SLC27A3, SLC27A4, SLC27A5, SLC27A6, SLC2A11, SLC2A12, SLC2A4, SLC2A9, SLC30A10, SLC30A3, SLC30A6, SLC30A9,
SLC31A2, SLC33A1, SLC34A3, SLC35A1, SLC35B3, SLC35B4, SLC35F4, SLC35G5, SLC36A3, SLC38A1, SLC38A10, SLC38A12, SLC38A4, SLC38A5, SLC38A7, SLC39A1, SLC39A2, SLC39A5, SLC3A2, SLC41A3, SLC43A2, SLC44A4, SLC44A5, SLC45A2, SLC45A3,
SLC45A4, SLC46A2, SLC4A10, SLC4A11, SLC4A1AP, SLC4A4, SLC4A7, SLC4A8, SLC4A9, SLC5A4, SLC5A5, SLC5A6, SLC5A7, SLC5A8, SLC5A9, SLC60A2, SLC6A11, SLC6A13, SLC6A14, SLC6A15, SLC6A2, SLC6A3, SLC6A4, SLC6A5, SLC6A8,
SLC71A2, SLC71A3P, SLC75A1, SLC7A1, SLC7A2, SLC7A3, SLC7A8, SLC7A9, SLC8A2, SLC8B1, SLC9A1, SLC9A2, SLC9A7, SLC9A8, SLC9A9, SLC9B1, SLC9C2, SLCO1B3, SLCO1C1, SLCO2A1, SLCO3A1, SLCO4C1, SLCO5A1, SLF1, SLF2,
SLFN12L, SLFN5, SLIT1, SLIT2, SLIT3, SLITRK2, SLITRK4, SLITRK5, SLITRK6, SLPI, SLX4, SMAD2, SMAD6, SMAD7, SMARCA1, SMARCA2, SMARCA4, SMARCAD1, SMARCAL1, SMARCC1, SMARCC2, SMARCD1, SMC2, SMC3, SMC4,
SMC5, SMC6, SMCR8, SMG1, SMG5, SMG7, SMG8, SMIM11, SMPD1, SMTN, SMURF2, SMYD2, SMYD4, SNAP29, SNCAIP, SNED1, SNIP1, SNRPB, SNRPB2, SNUPN, SNX1, SNX14, SNX15, SNX18, SNX19,
SNX22, SNX24, SNX25, SNX3, SNX30, SNX4, SNX6, SNX8, SOAT1, SOBP, SOCS4, SOCS7, SOD2, SON, SORBS1, SORBS2, SORCS1, SORCS2, SORCS3, SORT1, SOS2, SOWAHB, SOWAHD, SOX10, SOX13,
SOX6, SOX7, SOX9, SP110, SP140, SP140L, SP5, SP9, SPAG16, SPAG8, SPAM1, SPANXN2, SPANXN3, SPART, SPAST, SPATA1, SPATA13, SPATA18, SPATA19, SPATA2, SPATA31A6, SPATA31D1, SPATA31D4, SPATA4, SPATA7,
SPATA9, SPATS1, SPATS2L, SPDL1, SPDYC, SPDYE3, SPDYE6, SPECC1, SPEF2, SPEG, SPEN, SPG11, SPHKAP, SPIB, SPICE1, SPIDR, SPINK1, SPIRE1, SPMIP8, SPO11, SPOCK3, SPPL2A, SPPL2C, SPTA1, SPTAN1,
SPTB, SPTBN1, SPTLC2, SPTLC3, SPTY2D1, SQLE, SRA1, SRCAP, SREBF2, SRFBP1, SRM, SRP72, SRPRA, SRRM1, SRRM2, SRRM4, SRSF12, SRSF5, SRSF6, SRSF7, SSB, SSBP2, SSC4D, SSC5D, SSH1,
SSR2, SSR3, SSTR2, SSX3, ST18, ST3GAL2, ST6GAL1, ST7, ST7L, STAB1, STAB2, STAC2, STAC3, STAG1, STAG2, STARD10, STARD7, STARD9, STAT1, STAT5B, STAT6, STBD1, STC2, STIP1, STK11IP,
STK17B, STK25, STK32C, STK40, STMN4, STOM, STOML3, STOX2, STRA6, STRBP, STRC, STRIP1, STRIP2, STS, STT3B, STX12, STX2, STXBP4, STXBP5, STXBP5L, STYXL2, SUFU, SUGP1, SUGP2, SUGT1,
SULF1, SULT1B1, SULT1C2, SULT1C4, SUN1, SUN3, SUPT20H, SUPT3H, SUPT6H, SUPV3L1, SUZ12, SV2C, SVEP1, SVIL, SYBU, SYCP1, SYCP2, SYCP2L, SYK, SYMPK, SYN1, SYN3, SYNC, SYNDIG1, SYNE1,
SYNE2, SYNGAP1, SYNGR1, SYNJ2, SYNPO2L, SYT10, SYT14, SYT4, SYT6, SYTL1, SYTL4, SYTL5, SZT2, TAB2, TAC1, TACC1, TACC3, TACR3, TADA2A, TAF1, TAF1B, TAF1C, TAF1L, TAF2, TAF7,
TAF7L, TANC1, TANC2, TANGO6, TAOK1, TAOK2, TAOK3, TAP1, TAPBPL, TAPT1, TARBP1, TAS2R31, TAS2R38, TAS2R39, TAS2R4, TAS2R41, TAS2R42, TAS2R5, TAS2R7, TAS2R8, TASOR, TASP1, TBC1D12, TBC1D16, TBC1D17,
TBC1D22A, TBC1D31, TBC1D3B, TBC1D3P2, TBC1D4, TBC1D8B, TBC1D9, TBCC, TBCCD1, TBCD, TBCK, TBL1XR1, TBL3, TBPL2, TBX19, TBX3, TBX4, TBXT, TCEAL6, TCEANC, TCERG1L, TCF25, TCHH, TCHHL1, TCN2,
TCP10L, TCP11L1, TDO2, TDRD1, TDRD12, TDRD5, TDRD6, TDRD9, TDRKH, TECR, TECRL, TECTB, TEK, TENM1, TENM2, TENM4, TENT5D, TEP1, TERF1, TESPA1, TET1, TET2, TET3, TEX10, TEX11,
TEX14, TEX2, TEX30, TF, TFAM, TFAP2B, TFAP2C, TFAP2D, TFCP2, TFE3, TFG, TFIP11, TFPI, TFR2, TFRC, TGFB2, TGFBI, TGFBR2, TGFBR3, TGM1, TGM4, TGM6, TGS1, TH, THADA,
THAP2, THAP7, THBS1, THBS3, THBS4, THEM4, THOC1, THOC2, THRA, THRAP3, THSD1, THSD4, THYN1, TIAM1, TICAM1, TIE1, TIGD2, TIMM44, TIMM50, TIMM8B, TIMP1, TIMP2, TIPIN, TJP1, TJP2,
TKTL2, TLE1, TLE2, TLE4, TLE6, TLK1, TLK2, TLL1, TLL2, TLN1, TLN2, TLR10, TLR4, TLR7, TLR8, TM2D2, TM4SF1, TM4SF4, TM4SF5, TM6SF2, TM7SF3, TM9SF2, TM9SF3, TMC1, TMC4,
TMC8, TMCC1, TMCC3, TMCO2, TMED5, TMED6, TMEM102, TMEM119, TMEM131, TMEM132A, TMEM132B, TMEM132D, TMEM143, TMEM161B, TMEM168, TMEM177, TMEM178A, TMEM181, TMEM183A, TMEM184B, TMEM184C, TMEM185A, TMEM198, TMEM200A, TMEM208,
TMEM214, TMEM217, TMEM218, TMEM219, TMEM255B, TMEM270, TMEM31, TMEM33, TMEM39A, TMEM39B, TMEM41B, TMEM44, TMEM50A, TMEM62, TMEM63A, TMEM67, TMEM68, TMEM79, TMEM94, TMF1, TMPRSS12, TMPRSS6, TMPRSS9, TMTC3, TMUB2,
TNFAIP1, TNFAIP2, TNFAIP3, TNFRSF11A, TNFRSF13B, TNFRSF19, TNFRSF21, TNFRSF6B, TNFRSF9, TNIK, TNK1, TNK2, TNKS, TNPO1, TNPO2, TNPO3, TNR, TNRC6A, TNRC6B, TNRC6C, TNS2, TNS3, TNS4, TNXB, TOE1,
TOGARAM1, TOM1L2, TOMM40L, TONSL, TOP1, TOP3A, TOPBP1, TOR1A, TOR1AIP1, TOX2, TOX4, TP53, TP53AIP1, TP53BP2, TP53TG5, TP73, TPCN1, TPCN2, TPD52L1, TPO, TPP1, TPP2, TPR, TPRN, TPSD1,
TPST2, TPTE, TPTE2, TRAF3IP3, TRAF5, TRAF7, TRAFD1, TRAK1, TRAM1L1, TRANK1, TRAP1, TRAPPC10, TRAPPC3, TRAPPC8, TRBV25OR9-2, TRHDE, TRHR, TRIM16, TRIM17, TRIM2, TRIM22, TRIM24, TRIM26, TRIM28, TRIM29,
TRIM33, TRIM34, TRIM35, TRIM37, TRIM39, TRIM45, TRIM46, TRIM47, TRIM49, TRIM49C, TRIM5, TRIM54, TRIM55, TRIM56, TRIM59, TRIM6-TRIM34, TRIM64C, TRIM65, TRIM66, TRIML1, TRIO, TRIOBP, TRIP11, TRIT1, TRMT1L,
TRMT2B, TRPA1, TRPC1, TRPC3, TRPC4, TRPC5, TRPC7, TRPM1, TRPM2, TRPM3, TRPM6, TRPV2, TRPV4, TRRAP, TRUB2, TSC1, TSC2, TSGA10, TSHZ1, TSHZ2, TSHZ3, TSKS, TSKU, TSLP, TSPAN19,
TSPAN2, TSPAN3, TSPAN32, TSPAN7, TSPOAP1, TSPYL5, TSSK1B, TTBK2, TTC13, TTC21A, TTC21B, TTC27, TTC28, TTC29, TTC3, TTC31, TTC39A, TTC39B, TTC5, TTF1, TTF2, TTK, TTLL10, TTLL4, TTLL5,
TTLL9, TTN, TTPAL, TUB, TUBA1C, TUBA3C, TUBA3E, TUBA4A, TUBA8, TUBB, TUBB6, TUBD1, TUBE1, TUFT1, TULP3, TULP4, TUSC3, TUT1, TUT4, TXK, TXLNB, TXNDC11, TXNDC17, TXNDC5, TXNDC8,
TXNRD1, TYW1, UACA, UAP1, UBA3, UBA5, UBA6, UBA7, UBAP2L, UBASH3A, UBB, UBE2D2, UBE2E2, UBE2G2, UBE2J1, UBE2J2, UBE2Q1, UBE2V2, UBE2Z, UBE3B, UBE3C, UBE4B, UBN2, UBOX5, UBQLN2,
UBQLN3, UBQLN4, UBR1, UBR2, UBR3, UBR4, UBR5, UBXN2B, UBXN4, UBXN7, UCN3, UEVLD, UGCG, UGDH, UGGT1, UGGT2, UGP2, UGT1A1, UGT1A10, UGT1A3, UGT1A4, UGT1A5, UGT1A6, UGT1A7, UGT1A8,
UGT1A9, UGT2A3, UGT3A1, UHMK1, ULK1, ULK3, ULK4, UNC13A, UNC13C, UNC13D, UNC45A, UNC50, UNC5B, UNC5C, UNC5CL, UNC5D, UNC79, UNC80, UPF1, UPF3B, UPK1B, UQCRC1, URB1, URB2, USF2,
USH2A, USO1, USP1, USP10, USP11, USP15, USP17L2, USP19, USP24, USP26, USP29, USP32, USP34, USP35, USP36, USP37, USP38, USP42, USP47, USP48, USP50, USP6, USP9X, UTF1, UTP20,
UTS2B, VAMP4, VANGL1, VANGL2, VAPA, VASH2, VASN, VASP, VAV1, VAV2, VAV3, VCAN, VCF1, VCF2, VCP, VCPIP1, VDAC2, VEZF1, VIL1, VIPAS39, VIRMA, VLDLR, VPS11, VPS13A, VPS13B,
VPS13C, VPS13D, VPS18, VPS26A, VPS33A, VPS35, VPS36, VPS39, VPS45, VPS54, VRK2, VRK3, VSIG8, VSTM2L, VTI1A, VTN, VWA3A, VWA5B2, VWF, WAC, WAPL, WASF1, WASF3, WASHC2C, WASHC4,
WASHC5, WBP11, WBP2NL, WDFY1, WDFY3, WDFY4, WDHD1, WDR11, WDR17, WDR19, WDR26, WDR33, WDR35, WDR43, WDR44, WDR45B, WDR46, WDR47, WDR48, WDR49, WDR55, WDR59, WDR6, WDR62, WDR7,
WDR70, WDR72, WDR74, WDR75, WDR76, WDR87, WDR90, WDTC1, WEE1, WFIKKN2, WFS1, WHAMM, WIPF1, WIPI1, WIZ, WNK1, WNK2, WNT10B, WNT16, WRNIP1, WSCD1, WWC3, WWOX, WWP1, WWTR1,
XAF1, XIAP, XIRP2, XKR6, XPC, XPO1, XPO5, XPO7, XRCC6, XRN1, XRN2, XRRA1, XTBD1, XXYLT1, XYLT1, YAP1, YBEY, YBX2, YBX3, YEATS2, YES1, YIPF1, YIPF6, YLPM1, YME1L1,
YTHDC1, YTHDC2, YTHDF3, YY1AP1, ZAP70, ZBTB17, ZBTB18, ZBTB20, ZBTB21, ZBTB22, ZBTB3, ZBTB32, ZBTB33, ZBTB35, ZBTB38, ZBTB39, ZBTB47, ZBTB7B, ZBTB8B, ZC2HC1A, ZC2HC1B, ZC3H10, ZC3H11A, ZC3H13, ZC3H14,
ZC3H4, ZC3H7A, ZC3H7B, ZCCHC14, ZCCHC17, ZCCHC4, ZCCHC8, ZCCHC9, ZCRB1, ZDBF2, ZDHHC19, ZDHHC21, ZDHHC23, ZDHHC8, ZDHHC9, ZEB1, ZEB2, ZER1, ZFAND4, ZFAT, ZFHX3, ZFHX4, ZFP14, ZFP2, ZFP36,
ZFP64, ZFP82, ZFPM2, ZFYVE16, ZFYVE19, ZFYVE26, ZFYVE27, ZHX2, ZHX3, ZIC3, ZIC4, ZIM2, ZIM3, ZKSCAN2, ZMIZ2, ZMYM1, ZMYM2, ZMYM3, ZMYM4, ZMYM6, ZMYND15, ZMYND8, ZNF10, ZNF100, ZNF101,
ZNF106, ZNF112, ZNF114, ZNF124, ZNF132, ZNF135, ZNF136, ZNF138, ZNF14, ZNF140, ZNF141, ZNF142, ZNF148, ZNF154, ZNF155, ZNF165, ZNF175, ZNF182, ZNF184, ZNF185, ZNF189, ZNF19, ZNF195, ZNF197, ZNF2,
ZNF200, ZNF202, ZNF205, ZNF207, ZNF208, ZNF212, ZNF219, ZNF226, ZNF230, ZNF234, ZNF239, ZNF248, ZNF253, ZNF256, ZNF257, ZNF267, ZNF273, ZNF274, ZNF280C, ZNF281, ZNF282, ZNF283, ZNF292, ZNF30, ZNF300,
ZNF302, ZNF304, ZNF311, ZNF318, ZNF320, ZNF326, ZNF329, ZNF334, ZNF33A, ZNF347, ZNF35, ZNF354B, ZNF358, ZNF362, ZNF366, ZNF391, ZNF397, ZNF41, ZNF410, ZNF416, ZNF420, ZNF423, ZNF428, ZNF429, ZNF432,
ZNF433, ZNF438, ZNF449, ZNF454, ZNF462, ZNF471, ZNF473, ZNF479, ZNF484, ZNF486, ZNF490, ZNF492, ZNF493, ZNF496, ZNF510, ZNF512B, ZNF516, ZNF518A, ZNF519, ZNF521, ZNF529, ZNF546, ZNF549, ZNF551, ZNF552,
ZNF559, ZNF561, ZNF562, ZNF564, ZNF567, ZNF568, ZNF569, ZNF574, ZNF575, ZNF582, ZNF584, ZNF585A, ZNF589, ZNF594, ZNF596, ZNF609, ZNF610, ZNF611, ZNF615, ZNF620, ZNF623, ZNF628, ZNF629, ZNF638, ZNF644,
ZNF646, ZNF658, ZNF66, ZNF660, ZNF662, ZNF665, ZNF669, ZNF670, ZNF672, ZNF675, ZNF676, ZNF677, ZNF678, ZNF680, ZNF681, ZNF683, ZNF687, ZNF696, ZNF697, ZNF70, ZNF710, ZNF714, ZNF721, ZNF730, ZNF738,
ZNF749, ZNF765, ZNF778, ZNF781, ZNF782, ZNF786, ZNF79, ZNF792, ZNF793, ZNF799, ZNF8, ZNF804A, ZNF804B, ZNF812P, ZNF814, ZNF823, ZNF827, ZNF83, ZNF836, ZNF878, ZNF91, ZNF92, ZNF93, ZNF98, ZNF99,
ZNFX1, ZNG1C, ZNRF4, ZP1, ZPBP, ZPBP2, ZPLD1, ZRANB3, ZRSR2, ZSCAN10, ZSCAN16, ZSCAN18, ZSCAN21, ZSCAN22, ZSCAN23, ZSCAN29, ZSCAN30, ZSCAN5DP, ZSWIM1, ZSWIM2, ZSWIM8, ZW10, ZWILCH, ZXDA, ZXDB,
ZZEF1, ZZZ3
